Relations of Homo sapiens CDKL2 in MSigDB transcription factor motif sets, through Pathway Commons

CDKL2 has its expression controlled by FOXO4; PITX2; RFX1; SP1.